Gene set: PMC9540929-AIAN-25-616.nxml--ARX ARX
Species: Homo sapiens
Database: Enrichr library Rummagene transcription factors
Study: PMC9540929
Set type: gene sets mined from supplementary tables of open-access papers
Resource: https://rummagene.com/

Genes (12):
USP41P, TUBA1A, RAB18, OCLN, FLNA, USP18, DYNC1H1, CIT, PIK3CA, SNAP29, LARGE1, KIAA0586
